ZNF83 human tf ARCHS4 coexpression
Homo sapiens, Enrichr library ARCHS4 TFs Coexp

Set type: genes whose expression correlates most with the named gene across public RNA-seq samples
Resource: http://amp.pharm.mssm.edu/archs4

Genes (299):
REV3L, MTND1P8, AL365202.1, XKR9, CCDC171, HELB, RP11-455G16.1, AC026348.1, RP11-1023L17.1, GSTM2, CTC-281F24.3, CYSLTR1, KIF6, ZC3H11D, ZNF382, ADGRD2, MOGAT3, CYP46A1, OLA1P3, ZNF823, FOXL2NB, CEP95, RP11-749H20.3, SIGLEC8, RPL21P104,
ADAM32, RP11-15J10.1, APOL4, SFT2D2, CCDC169, MAST4, KIAA2012, DDX5, CATSPERG, RPL7P18, ZNF529, MCF2L2, GPLD1, DRC8, RMDN2, TOGARAM2, GRAMD4P3, RRN3P1, ZNF891, ZNF471, PARP15, NPFFR1, EEF1GP5, PKD1L2, ANKRD36C,
SDCCAG8, KMT2E, ABCA9, RP11-124L9.1, ZNF611, NUGGC, TTC7B, TMEM106B, MBD5, SCAND2P, LDHAL6CP, ZNF519, EPPIN, AC024560.3, WDR19, BDP1, TCAF2, CDKL5, WDPCP, RP11-153M7.3, ZNF347, RPL31P7, RPL10AP1, SATB2, RPL7P51,
SRGAP2B, IGFL4, USP33, BAZ2B, RP11-646I6.3, DYNAP, CLN5, REXO1L1P, TCTN1, REL, ANGPTL5, ADAMTSL3, EPB41L4A, KCNJ5, SRD5A1, FSIP2, FAM221A, NOPCHAP1, ASB3, UNC80, LINC02898, AC156455.2, SZT2, GTF2IRD2, RPAP2,
GSTO2, ZNF26, RP11-124L9.2, KCNV1, RPS3AP9, GPR137C, SHISA9, XRCC2, RP1-140K8.2, HTRA4, RP11-453N18.1, CTD-2245F17.3, SANBR, FAM169BP, AC008072.1, CFAP97D1, CCDC144A, SRSF6, ZNF37A, SHPRH, L3MBTL1, GPR6, ZNF493, CACNA1A, ARHGEF26,
MAB21L3, ZNF280D, CATSPER2, ZNF562, RP11-309P22.1, PCDHB1, SENP7, AC009060.1, POU5F2, SUCLG2P4, ZBTB8B, ZNF700, RP11-1084J3.1, RP11-536C10.3, HMGN1P10, WSB1, AC007326.1, MAGI2, AC016712.1, CSTPP1, GALR1, CCDC125, MDM4, UGGT2, ODF2L,
ZNF480, ZSCAN30, ZNF749, ZNF320, AP002962.1, ZNF667, TMEM182, STK33, FBXO15, RP11-484L7.1, RP11-308D16.2, RNFT2, PDZD9, HLA-L, RP11-386I23.1, CALM2, CCDC122, WHAMMP3, ZNF160, AC024937.6, HCAR1, EFCAB3, EFHC1, RP11-307A17.2, KCNE4,
NXNL2, CAPS2, ZNF675, SYTL4, PATE4, SLC25A45, CFAP69, CCDC144BP, SLFN12L, KIR3DX1, RP11-231P20.5, PCDHA4, AGO3, EFCAB6, RP11-188C12.2, ZNF793, GPR149, CLK1, ERVW-1, ASPA, DELEC1, IFT81, TPH2, SUZ12P1, CLHC1,
ANKRD20A5P, TRAPPC3L, PACRGL, ZNF431, MIPOL1, BRWD1, TIGD1, AC006195.2, AL023806.1, SPATA6L, TRMT9B, TUT4, MTND4P9, RP1-76C18.1, CHN2, DAAM1, FAM241A, DDHD1, RP5-1000K24.2, CR848007.2, SHC4, C2orf81, ZNF442, CEP43, AKAP9,
RP13-128O4.3, RP11-209A2.1, STARD9, HTN1, ANKLE1, C8orf44, ADCY2, ACOT11, MTRFR, GPRASP1, NEDD4, SEPTIN7P2, GYG2P1, ANKRD20A19P, ZDHHC15, EP400P1, MORC4, FGF13, FCRL5, ANKS1B, KIAA1328, PDE11A, ARL17A, ATP9B, ZBTB25,
FRK, EFCAB7, PNISR, SULT1C5P, RP11-10O17.1, WTIP, AKR1B15, ZNF333, PGBD4, ZNF714, C12orf76, FAM228B, B3GAT2, INO80C, CA13, INTU, GADL1, PPIP5K2, CYB5R5, HNRNPA1P54, ZNF37BP, AP4S1, C2orf92, SETBP1, SLC8A3,
SLC14A2, RASEF, RSKR, ASTN2, TMEM116, PRDM7, C4orf36, TRIM52, MRNIP, ZNF670-ZNF695, RP11-484L7.2, CNKSR3, SPATA17, WFDC1, MYLK3, N4BP2L2, S100G, POTEC, TMEM212, GNRHR2, CA5B, ZNF470, CYB5R4, ZNF713
